Organism: Danio rerio
Source: FishEnrichr library Phenotype GeneRIF Predicted zscore
Set type: genes predicted for the term from their co-expression with genes already linked to it

Genes (102):
- akap12b (A-kinase anchoring protein 12b)
- alcamb (activated leukocyte cell adhesion molecule b)
- amotl2a (angiomotin like 2a)
- apela (apelin receptor early endogenous ligand)
- arf1 (ARF GTPase 1)
- arf5 (ADP-ribosylation factor 5)
- bmp2b (bone morphogenetic protein 2b)
- bms1 (BMS1 ribosome biogenesis factor)
- brd2a (bromodomain containing 2a)
- ccnd1 (cyclin D1)
- cdc25b (cell division cycle 25B)
- cdkn1ca (cyclin dependent kinase inhibitor 1Ca)
- cdx4 (caudal type homeobox 4)
- ctcf (CCCTC-binding factor (zinc finger protein))
- cxcr4a (C-X-C motif chemokine receptor 4a)
- cyp26a1 (cytochrome P450 family 26 subfamily A member 1)
- ddx39ab (DExD-box helicase 39Ab)
- dhx16 (DEAH-box helicase 16)
- dkc1 (dyskerin pseudouridine synthase 1)
- dld (deltaD)
- dpy30 (dpy-30 histone methyltransferase complex regulatory subunit)
- dvl2 (dishevelled segment polarity protein 2)
- efnb2b (ephrin B2b)
- elavl1a (ELAV like RNA binding protein 1a)
- esco2 (establishment of sister chromatid cohesion N-acetyltransferase 2)
- etv4 (ETS variant transcription factor 4)
- ezh2 (enhancer of zeste 2 polycomb repressive complex 2 subunit)
- fbl (fibrillarin rRNA 2'-O-methyltransferase)
- fgf3 (fibroblast growth factor 3)
- foxd3 (forkhead box D3)
- foxi1 (forkhead box i1)
- fzd2 (frizzled class receptor 2)
- fzd7b (frizzled class receptor 7b)
- gar1 (GAR1 ribonucleoprotein)
- gata5 (GATA binding protein 5)
- gpc4 (glypican 4)
- hcfc1a (host cell factor C1a)
- hdac1 (histone deacetylase 1)
- her7 (hairy and enhancer of split related-7)
- her8a (hairy-related 8a)
- hes3 (hes family bHLH transcription factor 3)
- hes6 (hes family bHLH transcription factor 6)
- hspb1 (heat shock protein family B (small) member 1)
- id1 (inhibitor of DNA binding 1, HLH protein)
- igf2bp1 (insulin like growth factor 2 mRNA binding protein 1)
- irx7 (iroquois homeobox 7)
- jam3b (junctional adhesion molecule 3b)
- kri1 (KRI1 homolog)
- leo1 (LEO1 component of Paf1/RNA polymerase II complex)
- lfng (LFNG O-fucosylpeptide 3-beta-N-acetylglucosaminyltransferase)
- meox1 (mesenchyme homeobox 1)
- metap2b (methionyl aminopeptidase 2b)
- mych (myelocytomatosis oncogene homolog)
- myf5 (myogenic factor 5)
- ncaph (non-SMC condensin I complex, subunit H)
- nipblb (NIPBL cohesin loading factor b)
- nom1 (nucleolar protein with MIF4G domain 1)
- nop10 (NOP10 ribonucleoprotein homolog (yeast))
- nucleolin (nucleolin multifunctional protein)
- nusap1 (nucleolar and spindle associated protein 1)
- olig4 (oligodendrocyte transcription factor 4)
- otpa (orthopedia homeobox a)
- panx1a (pannexin 1a)
- pbx4 (pre-B-cell leukemia transcription factor 4)
- pes1 (pescadillo ribosomal biogenesis factor 1)
- pkd2 (polycystic kidney disease 2)
- pnn (pinin, desmosome associated protein)
- polr1d (RNA polymerase I and III subunit D)
- pou5f3 (POU domain, class 5, transcription factor 3)
- prim1 (DNA primase subunit 1)
- prps1a (phosphoribosyl pyrophosphate synthetase 1A)
- rac1a (Rac family small GTPase 1a)
- rax (retina and anterior neural fold homeobox)
- rbmx (RNA binding motif protein X-linked)
- ror2 (receptor tyrosine kinase-like orphan receptor 2)
- ruvbl1 (RuvB-like AAA ATPase 1)
- ruvbl2 (RuvB-like AAA ATPase 2)
- ryk (receptor like tyrosine kinase)
- sae1 (SUMO1 activating enzyme subunit 1)
- selenoh (selenoprotein H)
- sfrp1a (secreted frizzled-related protein 1a)
- slc43a1a (solute carrier family 43 member 1a)
- smarca4a (SWI/SNF related BAF chromatin remodeling complex subunit ATPase 4a)
- smo (smoothened, frizzled class receptor)
- smyd5 (SMYD family member 5)
- snai1a (snail family zinc finger 1a)
- snu13b (SNU13 homolog, small nuclear ribonucleoprotein b (U4/U6.U5))
- snw1 (SNW domain containing 1)
- sox11a (SRY-box transcription factor 11a)
- sox3 (SRY-box transcription factor 3)
- ssrp1a (structure specific recognition protein 1a)
- stm (starmaker)
- tbx16 (T-box transcription factor 16)
- tdgf1 (teratocarcinoma-derived growth factor 1)
- tp53 (tumor protein p53)
- vgll4l (vestigial like 4 like)
- vox (ventral homeobox)
- vrtn (vertebrae development associated)
- wls (Wnt ligand secretion mediator)
- wnt5b (wingless-type MMTV integration site family, member 5b)
- yap1 (Yes1 associated transcriptional regulator)
- ybx1 (Y box binding protein 1)

Gene list: myoblast proliferation
